Set: proteasome regulatory particle
Species: Homo sapiens
Database: Harmonizome dataset GO Cellular Component Annotations
Description: A multisubunit complex, which caps one or both ends of the proteasome core complex. This complex recognizes and unfolds ubiquitinated proteins, and translocates them to the proteasome core complex. (Gene Ontology, GO_0005838)
Link: http://amigo.geneontology.org/amigo/term/GO:0005838
Set type: cellular component
Association: gene-cellular component associations from curated gene annotations
Measurement: association by literature curation

Genes (12):
PSMD13 PSMD2 PSMD12 PSMD11 PSMD6 PSMD1 PSMC5 PSMD9 PSMD10 PSMD8 PSMC1 PSMD7
